# GO0007494 midgut development

Organism: Homo sapiens
Source: miEAA, miRWalk GO mature

microRNAs (27):
hsa-let-7f-5p hsa-miR-10a-5p hsa-miR-1226-3p hsa-miR-124-3p hsa-miR-125b-5p hsa-miR-155-5p hsa-miR-16-5p hsa-miR-17-5p hsa-miR-186-5p hsa-miR-193b-3p hsa-miR-200a-3p hsa-miR-21-5p hsa-miR-214-3p hsa-miR-221-3p hsa-miR-25-3p hsa-miR-26b-5p hsa-miR-30a-5p hsa-miR-324-5p hsa-miR-326 hsa-miR-331-3p hsa-miR-338-3p hsa-miR-34a-5p hsa-miR-423-3p hsa-miR-532-3p hsa-miR-615-3p
hsa-miR-744-5p hsa-miR-92a-3p
